# ZNF366 (zinc finger protein 366)

Organism: Homo sapiens
Source: ChEA3 tissue library, pancreas
Content: genes co-expressed with the factor in samples of this tissue

Co-expressed genes (300):
GIMAP6, CALHM6, GIMAP1, ERG, AIF1, NKG7, C19orf38, CCL14, AC079325.6, ZEB2, FAM107A, GZMA, LCP2, PIK3CG, AL078584.1, LILRA1, IPCEF1, GIMAP5, HCK, CEACAM21, APBB1IP, C1orf162, KLRB1, RCSD1, EVI2B,
XXBAC-BCX360G3.2, XXBAC-BPG554J19.2, FGR, CX3CR1, GIMAP8, GIMAP4, ARHGEF6, GIMAP7, TBX21, GZMB, TIPE2, TYROBP, TMEM71, CYTIP, NHSL2, PLEK, TFEC, DOCK2, ABI3, FYB1, DOK2, RASSF2, PIK3R5, CD244, C1orf115,
GNLY, GVINP1, SASH3, CD48, FGFBP2, SIGLEC9, CASP1, MEOX2, PRF1, TRAT1, ZNF75A, FLI1, IRF8, PPP1R16B, IRAG2, CYRIA, PYHIN1, AC013264.1, GMFG, SH2D1A, DOCK8, IKZF1, TASL, KLRC4-KLRK1, P2RY13,
NCF4, STX11, CST7, GIMAP2, FCGR3A, PREX2, ZNF831, BCL6B, LSP1, ARHGAP25, LRRK2, FABP4, GZMH, NCKAP1L, TAGAP, GYPC, WIPF1, WAS, MBNL3, MNDA, SNX20, ZEB1, RIPOR2, CD52, PTPN22,
MEF2C, BTK, S100A9, S100A12, STAP1, NCF1, HCLS1, PTPRCAP, IL16, TXK, PHOSPHO1, MEFV, CLECL1, CD300A, SP140, ARHGDIB, TNMD, BIN2, TNFSF8, JAML, AQP9, MPEG1, NCF2, MYL4, GPR65,
GBP5, ANO2, LYN, TRGC2, MATK, APOL3, SPI1, PALMD, TRGV8, FCN1, PIP4K2A, RP11-206L10.8, GAPT, LST1, S100A8, PRKCB, MORC3, AC009950.1, SCLT1, EVI2A, PRKCQ, SLA, SKAP1, OR2W3, BCL11B,
RASGRP4, MYO1G, SH2D1B, STK17B, SPIC, IL18RAP, MYCT1, SIGLEC17P, ADGRE1, FPR1, CCDC69, CD5L, BCL2A1, CYBB, STK10, H4C13, RAB8A, MOB3A, TRAF3IP3, GNGT2, ARHGAP15, CELF2, STK4, IL2RB, MYO1F,
EPB41, CD53, PRKCH, TRAC, GYPA, GPSM3, NIN, KLF1, LCP1, RASSF3, SHE, FAM13B, CLEC12A, SAMSN1, IRAK3, PTPRC, ARHGAP9, CD2, XXBAC-BPG541D20.6, ARL11, CCL4, CD247, FMO2, FASLG, TPO,
NFATC3, DNASE1L3, H3C11, RP11-582E3.4, PROK2, GPR174, H2AC8, NCR1, NFATC2, BCL2, CLEC7A, UBASH3A, FLACC1, LRRC25, AKNA, IRF4, TRIM58, THEMIS, CEACAM3, FAM78A, GAB3, HSPA12B, SMAP2, LY86, JAK2,
TXLNB, NFE2, CRTAM, H4C6, ZCCHC7, SEPTIN6, PCMTD1, TRAK2, NCR3, HBA2, MPO, H1-3, AC005086.3, SPTA1, TRGC1, BANK1, CTD-2547E10.6, TRIM10, SH2D2A, MIER1, ICAM3, FGL2, PSTPIP1, FCGR3B, THEMIS2,
HBB, CA1, DTHD1, FPR2, HBG2, NCF1B, BTLA, CLEC10A, AIM2, IRF2, PTPN6, ADGRE3, FCRL6, CD300E, NHERF2, L3MBTL3, TBC1D31, H2AC16, AOAH, SLAMF6, GIT2, TAOK3, ARHGAP30, FCER1G, GNA14,
CXCR2, H2AC21, PILRA, JCAD, ANP32B, BTNL10P, CTB-133G6.1, SNCA, RP11-632K20.7, SH2D3C, FNBP1, CXCR1, PSTPIP2, H2BC14, ADIPOR1, TNF, CD28, SIGLEC7, MBD2, CCDC7, IKZF3, HBM, ARHGAP31, CDYL, NRN1
